GO term: folic acid metabolic process
Species: Caenorhabditis elegans
Database: Gene Ontology annotations
Description: The chemical reactions and pathways involving folic acid, pteroylglutamic acid. Folic acid is widely distributed as a member of the vitamin B complex and is essential for the synthesis of purine and pyrimidines.
Identifier: GO:0046655
Synonyms: folate metabolic process; folate metabolism; folic acid metabolism; vitamin B9 metabolic process; vitamin B9 metabolism; vitamin M metabolic process
Parent terms: is a folic acid-containing compound metabolic process; is a dicarboxylic acid metabolic process
Aspect: biological process
Evidence codes: IBA biological aspect of ancestor

Genes annotated directly (1):
- dhfr-1 (Putative dihydrofolate reductase): involved in, IBA
